Gene list: kat6b
Species: Homo sapiens
Database: Harmonizome dataset GeneRIF Biological Term Annotations
Description: K(lysine) acetyltransferase 6B. The protein encoded by this gene is a histone acetyltransferase and component of the MOZ/MORF protein complex. In addition to its acetyltransferase activity, the encoded protein has transcriptional activation activity in its N-terminal end and transcriptional repression activity in its C-terminal end. This protein is necessary for RUNX2-dependent transcriptional activation and could be involved in brain development. Mutations have been found in patients with genitopatellar syndrome. A translocation of this gene and the CREBBP gene results in acute myeloid leukemias. Three transcript variants encoding different isoforms have been found for this gene. [provided by RefSeq, Mar 2012] (NCBI Entrez Gene Database, 23522)
Set type: biological term
Association: gene-biological term associations from literature-supported statements describing functions of genes
Measurement: association by literature curation

Genes (3):
KAT6B, KAT5, MYO1C
